Meckel syndrome 2
Rattus norvegicus, Rat Genome Database disease ontology annotations

A Meckel syndrome that has material basis in an autosomal recessive mutation of the TMEM216 gene on chromosome 11q12.2.

Identifier: DOID:0070116
Synonyms: Meckel-Gruber syndrome, type 2; Meckel syndrome type 2; MKS2
Parent terms: is a Meckel syndrome; is a polycystic kidney disease; is a Encephalocele; is a Ciliary Motility Disorders
Evidence codes: ISO sequence orthology

Genes annotated directly (1):
- Tmem216 (transmembrane protein 216): ISO from CTD; ISO from OMIM; ISO from ClinVar PMID:16199547; 1 more
